regulation of pro-B cell differentiation
Mus musculus, Gene Ontology annotations

Any process that modulates the frequency, rate or extent of pro-B cell differentiation.

Identifier: GO:2000973
Synonyms: regulation of pro-B lymphocyte differentiation
Parent terms: is a regulation of lymphoid progenitor cell differentiation
Regulates: regulates pro-B cell differentiation
Child terms with annotated genes: negative regulation of pro-B cell differentiation (3); positive regulation of pro-B cell differentiation (1)
Aspect: biological process
Evidence codes: IEA electronic annotation; IGI genetic interaction; IMP mutant phenotype

Genes annotated directly (4):
- Flcn (folliculin): acts upstream of or within, IMP (regulates pro-B cell differentiation) PMID:22709692
- Sos2 (SOS Ras/Rho guanine nucleotide exchange factor 2): acts upstream of or within, IGI with Sos2 PMID:24043312 | involved in, IEA
- Fnip1 (folliculin interacting protein 1): acts upstream of or within, IMP (regulates pro-B cell differentiation) PMID:22709692
- Sos1 (SOS Ras/Rac guanine nucleotide exchange factor 1): acts upstream of or within, IGI with Sos2 PMID:24043312 | involved in, IEA

Further genes annotated to more specific terms (4):
- Hes1 (hes family bHLH transcription factor 1)
- Hes5 (hes family bHLH transcription factor 5)
- Notch1 (notch 1)
- Nudt21 (nudix hydrolase 21)
